# DLX1 (distal-less homeobox 1)

Organism: Homo sapiens
Source: ChEA3 tissue library, fibroblast
Content: genes co-expressed with the factor in samples of this tissue

Co-expressed genes (300):
DLX2, DUSP26, CYFIP2, KIF5C, ATRNL1, TTBK1, ADGRB3, BRINP1, LRP1B, KRTAP5-2, NCAM2, SLC23A2, TRIL, DCLK1, SCAMP5, THSD7A, CRY2, FOXK1, RARB, SNAP25, MAP3K10, EGF, SLC4A10, DUSP8, SNAP91,
CPNE4, RIMBP2, ADGRB2, CACNA1I, APBB1, CLCN4, GRIA2, PODXL2, CHST11, CNTN1, GPC5, MYT1L, GPRIN3, OLFM3, NCAM1, NRSN1, AC012078.2, MTCL3, DLG2, ATP6V0E2, R3HDM2P1, TMEM100, COL25A1, SLC22A17, ITM2A,
BRINP2, NRXN2, CYP26A1, PCSK1N, NBL1, CPE, OR7K1P, KIDINS220, NCOA1, RRAGD, HERC1, CAMK4, SUSD4, NBEA, CSRNP3, LMO1, BRSK1, BRINP3, DOCK3, KBTBD11, STMN4, GRM5, DTX3, FAT3, MYH15,
TMOD2, PSD, CLASP2, SCRT1, KIF1A, TRIM9, AEN, IGFBP2, FOXO6, UBC, PIK3R1, PNOC, SIAH3, ABCD2, SLC7A14, INSYN1, SCARA5, POU2AF3, ITPR1, SLC8A3, ASTN1, EFNA3, SPTBN1, HS6ST3, KRTAP5-1,
GAP43, BCL2L1, ENHO, RP11-3L10.2, ASCL5, NCDN, ADGRL1, SBF2, SLAIN1, SYP, KIF1B, HLF, RUFY3, NAP1L2, CEP85L, ATP2B3, FBXO21, XPR1, LMTK3, PEG10, LMTK2, PRSS12, PTH, HR, TUB,
GTPBP1, SRGAP3, KIAA0513, FAM171A2, ROBO1, BIRC6, CCNL2P1, ZNF609, ZFAT, IRF2BP1, RELL2, DDX24, LRRC4B, ZDHHC11B, SBF1, PPM1L, PITPNM1, CA11, IGF1, SEPTIN3, PPP2R1A, GOLGA2P7, DYNC1I1, OGDHL, CDS2,
NSG2, KALRN, GPR149, FBXW7, SYT1, AC009014.3, KCNJ4, ASPNAT, ATP6V0A1, SYNE1, PCDHAC1, RAB3A, ANK2, RXFP3, APC, CDK5R2, BEGAIN, MATR3, GDF11, COX6A1, OR11M1P, CTNNB1, LNX1, HAND2, CALM3,
ATP6V1G2, FRZB, ZNF274, FBXL21P, ZNF776, ATP8A1, RABEP1, UBR5, ABHD8, CCSER1, PPEF2, CPLX1, FZD1, CSN1S1, POU2AF2, THRA, FKBP8, PCLO, HSPA4L, VPS41, SYT11, CDR1, CDKN1C, MAP2, PPFIA2,
RIMS1, PPARGC1A, CNTN5, DNM3, SPTAN1, SMIM10L2B, BRSK2, FBXL5, BMF, NRXN1, PPP1R1B, HECTD4, NR1D1, ATP9A, EXOC4, GSR, CDH20, BLTP1, VPS13D, ZNF385D, OXCT1, TET2, SCD5, SPG11, RAPGEF4,
RAP1GAP, PTPRT, CALB2, MGA, AKAP8L, PLEKHH3, KDM5B, TMEM229B, NGRN, PLCG2, MEI4, LRFN2, CLTC, RALGAPA1, HOXB4, PDE3A, VOPP1, DHRS3, AMBRA1, GET3, CHD8, SCN2A, ADCY1, LNPEP, SF3B1,
CLPB, PPP2R2B, HSD17B2, APBA1, RRM2B, PLCXD2, AVL9, ZFR, HOXA9, GPRASP1, NELL2, RANBP3L, SCAF8, SNPH, TXLNB, HIVEP2, FAM131B, PCP4L1, PKIA, APLP1, NME8, SCG2, HLA-B, LIN7A, DUX4L8,
PPP1R37, RORA, CHD5, FAM53B, SPAG6, ATF4, EEF1A2, TMCC2, FAM13C, RMND5A, CBX6, KIFAP3, DHX30, TIAM1, CALM1, ZNF91, ATP5F1B, AREL1, LRP3, SECISBP2L, BBC3, DIPK1B, BMERB1, RALYL, KDM5C
